Organism: Mus musculus
Source: miEAA, Cellular miRNAome Highly expressed mature

microRNAs (14):
- mmu-miR-10a-5p
- mmu-miR-16-5p
- mmu-miR-191-5p
- mmu-miR-21a-5p
- mmu-miR-34c-5p
- mmu-miR-26a-5p
- mmu-miR-30a-5p
- mmu-miR-99a-5p
- mmu-miR-146b-5p
- mmu-miR-10b-5p
- mmu-let-7b-5p
- mmu-miR-22-3p
- mmu-miR-148a-3p
- mmu-let-7c-5p

microRNA set: Highly expressed in Sperm
